GATA4 (GATA binding protein 4)
Homo sapiens, ChEA3 tissue library, osteoblast

Content: genes co-expressed with the factor in samples of this tissue

Co-expressed genes (300):
MAGEA2, DUX4L13, GH2, IGHVII-65-1, KLHL40, SAGE1, TRIM58, KCNQ2, MYO18B, NOP56P2, MYBPC1, NRAP, DUSP13B, ADGRA1, MYH7, SMYD1, TNFRSF13C, PRAME, AC006022.4, AF238380.8, FAM166AP1, FGF4, FIGLA, IL6RP1, MS4A13,
OR7E83P, RP11-230C9.1, RP5-1100H13.3, RP5-831C21.1, SPIC, TRIM49D1, YY1P1, BPIFA1, CHRND, XAGE1A, RP11-320N7.1, MYMK, TNNI1, LHX6, AVPR2, C6orf15, GABRA3, NPY5R, GPR179, IGLV11-55, MYO3A, PAX7, OR10R3P, TNNT2, FRMPD1,
MYF5, GATA5, AC144838.2, OR4K3, OR5D3, RP11-261B23.2, RP11-361M10.4, TRIM53BP, UTS2R, RP1-302G2.5, NKX2-1, VGLL2, TAC3, KCNH2, MYOD1, RBFOX1, IRS4, AC006548.26, AC073464.11, AP000362.1, CASP1P1, CH17-60O17.1, CH17-60O17.4, CTD-2272G21.1, CTD-2526L21.2,
CTD-2587H24.4, CTD-2651B20.2, DUX4L10, DUX4L11, DUX4L14, DUX4L15, ENSAP3, FAM8A3P, FGFR1OP2P1, GKN3P, HBZ, HMGB1P29, IGHV3-79, IGLV3-29, IGLV7-46, KRTAP8-2P, LA16C-349E11.1, MGAT2P1, MRPL50P1, MTCO2P4, MYCLP2, NCOR1P3, OR8S21P, PPP1R2P5, RP11-1149M3.2,
RP11-130N24.2, RP11-16F15.4, RP11-179A10.3, RP11-197B12.1, RP11-294C11.11, RP11-300I6.5, RP11-366M4.14, RP11-408E5.4, RP11-432M8.19, RP11-544M22.3, RP11-636N17.1, RP11-983G14.2, RP4-607J2.1, RPP40P2, SSR1P2, TRBV12-2, TRIM43CP, UGT1A5, USP17L12, USP17L21, VDAC1P12, VN1R91P, CYP4F32P, GAGE12C, GAGE12D,
IGHV3-42, MAGEB2, PPP1R26P3, RP1-66C13.4, RP11-294C11.3, RPL7P3, TRIM51BP, UNCX, SHD, RP6-24A23.6, CDH15, MEPE, WT1, F13A1, ACTC1, RAPSN, MYL2, BEND4, ELAVL2, L1CAM, CIR1P2, CDX2, UTF1, NCAPGP2, MYL1,
LBX1, BECN2, POU4F1, MYOG, MSTN, ASB5, SFRP5, ALPK3, MAGEB6, HOXB6, HOXB5, PRRT4, SOX8, HOXB8, RYR1, PAGE2, WNT3A, CHRNA1, MAGEA1, MNX1, FNDC5, CAMKV, SBK2, MYL11, OR2W3,
EPHA7, NGFR, FLT4, ACTA1, DUSP9, RP11-723C11.2, SGCA, CHRNA4, FOXD3, KLHL41, HMX1, PRF1, SOX21, NKX2-4, DMP1, RP11-775A1.2, TLX3, CT45A10, SP9, CAV3, NES, MMP9, BMP7, HOXB9, ELMOD1,
HOXB3, KLK8, ACTN2, CKM, GZMB, PRR35, ARPP21, HS3ST5, GATM, PDX1, MB, XIRP2, MYBPH, MAPK15, FITM1, CBFA2T3, TCF15, NNAT, EN2, TIE1, AMH, TNNC1, GALNT13, SFTA3, RASGRF1,
FGFR4, WNK2, IGFBPL1, JPH1, CHRNB1, PAGE5, LHX1, CHRNG, FXYD6-FXYD2, MPPED1, MGAT5B, HOOK1, SLC35F1, SLITRK5, TP73, VASH2, FEV, OLIG2, CECR2, TNNT3, LIN28B, MYF6, MEGF10, AC079987.2, RP13-26D14.2,
MUSK, PITX3, SLC6A16, TRGV2, HOXB7, MAGEA4, FAM163B, FXYD6, ARHGAP4, NKX3-2, RP11-96L14.8, ACTB, LMOD2, LAD1, GABRQ, MPO, MATK, MROH4P, LTK, KCNC1, RP11-551L14.8, BSN, ARL14EPL, DLL1, TBX20,
TMEM229A, UGT2B4, NKAIN4, RP11-415I12.2, RP1-85D24.1, PRDM13, FOLR1, DOK7, GAGE2E, COX6A2, HBB, SCGB1C1, TRDV2, LRRC17, PIF1, KCNJ4, FCER1A, SMPX, BCAN, CA2, QRFPR, GBX1, CRPP1, RP11-641A6.8, HAND1
